Organism: Candida albicans SC5314
Source: Gene Ontology annotations
Aspect: molecular function
Evidence codes: IBA biological aspect of ancestor; IEA electronic annotation; ISA sequence alignment

Genes annotated directly (4):
- RAD10 (Rad10p): contributes to, ISA PMID:18667577
- RAD2 (ssDNA endodeoxyribonuclease): enables, ISA PMID:18667577
- CAALFM_C500280CA (ribonuclease): enables, IEA
- MRE11 (MRX complex nuclease subunit): enables, IBA

Further genes annotated to more specific terms (2):
RAD1 DNA2

GO term: single-stranded DNA endonuclease activity
Catalysis of the hydrolysis of ester linkages within a single-stranded deoxyribonucleic acid molecule by creating internal breaks.
Identifier: GO:0000014
Synonyms: single-stranded DNA endodeoxyribonuclease activity
Parent terms: is a DNA endonuclease activity; is a hydrolase activity, acting on ester bonds
Child terms with annotated genes: 3' overhang single-stranded DNA endonuclease activity (1); 5' overhang single-stranded DNA endonuclease activity (1)
